# regulation of non-canonical NF-kappaB signal transduction

Organism: Danio rerio
Source: ZFIN single-gene phenotypes, by affected structure or process
Aspect: biological process

Any process that modulates the frequency, rate or extent of the non-canonical NF-kappaB signaling cascade.

Genes whose perturbation gives this phenotype (1):
- spint1a (serine peptidase inhibitor, Kunitz type 1 a): (increased process quality) spint1a<hi2217Tg/hi2217Tg>; nc1Tg/nc1Tg ZDB-PUB-211109-21; (increased process quality) spint1a<hi2217Tg/hi2217Tg> ZDB-PUB-211109-21

Further genes annotated to more specific terms (2):
ddx41, sting1

Identifier: GO:1901222
Synonyms: regulation of NIK/NF-kappaB cascade; regulation of NIK/NF-kappaB signaling; regulation of non-canonical NF-KB signaling; regulation of noncanonical NF-kappaB signaling; regulation of noncanonical nuclear factor kappaB (NF-kappaB) pathway
Parent terms: is a regulation of intracellular signal transduction
Regulates: regulates non-canonical NF-kappaB signal transduction
Child terms with annotated genes: positive regulation of non-canonical NF-kappaB signal transduction (2)
